poor metabolism of thiopurines 2
Rattus norvegicus, Rat Genome Database disease ontology annotations

A poor metabolism of thiopurines that has material basis in variation in the NUDT15 gene on chromosome 13q14.

Identifier: DOID:0060996
Synonyms: NUDT15-RELATED CONDITION; THPM2
Parent terms: is a autosomal dominant disease; is a poor metabolism of thiopurines
Evidence codes: ISO sequence orthology

Genes annotated directly (1):
- Nudt15 (nudix hydrolase 15): ISO from OMIM; ISO from ClinVar PMID:22992668
